ARHGAP32
Homo sapiens, miEAA, NPInter mature

microRNAs (48):
- hsa-miR-122-3p
- hsa-miR-1257
- hsa-miR-126-3p
- hsa-miR-1262
- hsa-miR-1288-3p
- hsa-miR-145-3p
- hsa-miR-154-3p
- hsa-miR-183-3p
- hsa-miR-184
- hsa-miR-203a-3p
- hsa-miR-217-5p
- hsa-miR-218-1-3p
- hsa-miR-29a-3p
- hsa-miR-29b-1-5p
- hsa-miR-30a-3p
- hsa-miR-30b-3p
- hsa-miR-30c-1-3p
- hsa-miR-30d-3p
- hsa-miR-30e-3p
- hsa-miR-3138
- hsa-miR-3143
- hsa-miR-3169
- hsa-miR-3171
- hsa-miR-3173-3p
- hsa-miR-3176
- hsa-miR-3185
- hsa-miR-3190-5p
- hsa-miR-4251
- hsa-miR-4252
- hsa-miR-4274
- hsa-miR-4278
- hsa-miR-429
- hsa-miR-449c-3p
- hsa-miR-452-3p
- hsa-miR-466
- hsa-miR-487a-3p
- hsa-miR-494-3p
- hsa-miR-496
- hsa-miR-5195-3p
- hsa-miR-548g-3p
- hsa-miR-568
- hsa-miR-608
- hsa-miR-628-3p
- hsa-miR-647
- hsa-miR-6807-3p
- hsa-miR-765
- hsa-miR-767-3p
- hsa-miR-93-3p
